GO term: phosphatidylcholine biosynthetic process
Species: Macaca mulatta
Database: Gene Ontology annotations
Description: The chemical reactions and pathways resulting in the formation of phosphatidylcholines, any of a class of glycerophospholipids in which the phosphatidyl group is esterified to the hydroxyl group of choline.
Identifier: GO:0006656
Synonyms: phosphatidylcholine anabolism; phosphatidylcholine biosynthesis; phosphatidylcholine formation; phosphatidylcholine synthesis
Parent terms: is a phosphatidylcholine metabolic process; is a glycerophospholipid biosynthetic process
Child terms with annotated genes: CDP-choline pathway (4)
Aspect: biological process
Evidence codes: IBA biological aspect of ancestor; IEA electronic annotation

Genes annotated directly (2):
- LPCAT3 (lysophosphatidylcholine acyltransferase 3): involved in, IBA
- PEMT (phosphatidylethanolamine N-methyltransferase): involved in, IBA; IEA

Genes annotated directly: involved in, IEA (14):
- APOA1 (apolipoprotein A1)
- APOA2 (apolipoprotein A2)
- CEPT1 (choline/ethanolamine phosphotransferase 1)
- CHKA (choline kinase alpha)
- CHPT1 (choline phosphotransferase 1)
- GPAT4 (glycerol-3-phosphate acyltransferase 4)
- LCAT (lecithin-cholesterol acyltransferase)
- PCYT1A (phosphate cytidylyltransferase 1A, choline)
- PCYT1B (phosphate cytidylyltransferase 1B, choline)
- SLC44A1 (solute carrier family 44 member 1)
- SLC44A2 (solute carrier family 44 member 2)
- SLC44A3 (solute carrier family 44 member 3)
- SLC44A4 (solute carrier family 44 member 4)
- SLC44A5 (solute carrier family 44 member 5)

Further genes annotated to more specific terms (1):
- CHKB (choline kinase beta)
